Organism: Danio rerio
Source: FishEnrichr library GO Molecular Function 2018
Set type: genes annotated to a Gene Ontology molecular function

Genes (30):
- cnga2a (cyclic nucleotide gated channel subunit alpha 2a)
- kcnh6a (potassium voltage-gated channel subfamily H member 6a)
- si:ch211-48m9
- si:ch73-193i2
- si:dkey-15b23
- si:dkey-162b23
- slc26a5 (solute carrier family 26 member 5)
- slc4a10a (solute carrier family 4 member 10a)
- slc4a10b (solute carrier family 4 member 10b)
- slc4a11 (solute carrier family 4 member 11)
- slc4a1a (solute carrier family 4 member 1a (Diego blood group))
- slc4a1b (solute carrier family 4 member 1b (Diego blood group))
- slc4a2a (solute carrier family 4 member 2a)
- slc4a2b (solute carrier family 4 member 2b)
- slc4a4a (solute carrier family 4 member 4a)
- slc4a4b (solute carrier family 4 member 4b)
- slc4a5b (solute carrier family 4 member 5b)
- slc4a7 (solute carrier family 4 member 7)
- slc4a8 (solute carrier family 4 member 8)
- tmc1 (transmembrane channel-like 1)
- tmc2a (transmembrane channel-like 2a)
- tmc2b (transmembrane channel-like 2b)
- tmc4 (transmembrane channel-like 4)
- tmc5 (transmembrane channel like 5)
- tmc6b (transmembrane channel-like 6b)
- tmc8 (transmembrane channel-like 8)
- tpte (transmembrane phosphatase with tensin homology)
- trpv1 (transient receptor potential cation channel, subfamily V, member 1)
- trpv4 (transient receptor potential cation channel, subfamily V, member 4)
- trpv6 (transient receptor potential cation channel, subfamily V, member 6)

Gene list: ion transmembrane transporter activity (GO:0015075)
